Organism: Homo sapiens
Source: Harmonizome dataset JASPAR Predicted Human Transcription Factor Targets 2025
Set type: transcription factor
Association: target gene-transcription factor associations predicted using known transcription factor binding site motifs
Measurement: association by computational motif search

Genes (2500):
AKAP17A, H4C15, CST8, H3C7, OR4K17, TUSC3, OPN1MW3, ITGA10, ABCA10, OR6C6, DLC1, COPS2, DDI2, OR8U1, SLC38A1, GABRA1, ZRANB1, GYPE, IBSP, PRR23D2, PP2D1, TAAR8, OR8H2, HTR3E, OR2L5,
YY2, OR4C6, FABP9, CLDN12, CD200R1, OR8H3, TAX1BP1, SLC13A1, OR9K2, OR8I2, CYLC2, MSR1, OR2L2, OR4Q2, OMD, PCDHA6, OR8G1, API5, CLRN3, UBE2E3, AKR1C1, ZFAND2B, FCRLB, TSPAN19, LRRIQ1,
CD163, SLC9A4, DNM3, KLB, ADH7, RGS1, DUSP28, IFNE, POSTN, PLN, SPTA1, PMEL, CREB5, LURAP1L, OR4M2B, ARTN, RGS18, SPDYE8, PRR27, CSN1S1, OR5AR1, TRIM49D2, S1PR1, OR52N4, EPYC,
PCDHGA9, CEP128, OR4Q3, FUT5, NLRP4, PFDN4, H2BC4, ICE1, PSMA7, AICDA, GPR21, LRRC37A3, OR4C16, DOT1L, GPR141, PDK4, GMNC, MRPL48, MEF2C, TRIP4, PCLAF, TRAFD1, UBA3, ENTHD1, SLC25A46,
CCDC152, GMNN, OR10K2, TRIM64, BUB1B-PAK6, KIF2B, SLC5A12, RBM33-DT, GRIA1, SMARCAD1, NPVF, OR4L1, SCYL2, RNASE9, PTPRQ, OR7C2, ZNF117, ERV3-1, OR4K14, TAS2R10, CATSPERB, KLHL41, KIAA0408, EYS, GPRC6A,
GLMN, ARHGEF26, COL14A1, OR2L3, FABP2, OR4K2, IMMP1L, PCDHB14, OR5T3, ZNF620, CMC2, DEFB112, ZNF619, HYAL4, SNX2, MMP12, ZFP37, AGR3, AFF1, OR2G6, HEPACAM2, WFDC11, PRPSAP2, OR5AL1, OR4N5,
CCR2, PIK3C2G, ITFG1, CYLC1, FIBIN, DTNA, HEPH, IL5, PCNX4, TRAK2, SHOC2, EPC1, SPMIP7, PCYOX1, MARCHF2, TOX4, STX19, FASLG, SLC22A7, ZNF596, CEP290, OR2T5, APOL3, GNAT3, TMEM212,
PRR20E, TARP, OR2A25, FGF12, FAABTP, RIPOR1, GOLGA8N, RFPL4AL1, RFPL4A, PMF1-BGLAP, NIPSNAP3A, LIPI, TMEM225B, PDE8B, KRT24, NDEL1, CPA5, FNDC7, HECA, DUXB, GJA8, FMO4, DEFB130A, SSU72L6, ASB4,
MIPEP, ELMOD1, OR52A1, CYP7A1, EVI5, OR4N2, PITRM1, OR10AG1, OR2L13, STRADB, ETFBKMT, CERKL, DEFB114, SNRPN, MYH4, PRKG2, OR4K5, CXXC4, TRPC1, IGSF6, GLRX2, FUNDC2, ADAM20, XPOT, DSCAM,
PM20D2, POLR1B, FCER1A, OR4P4, GIMAP2, DMXL1, VSIG2, GABRG1, OR8K1, ZNF444, CCDC172, OR10G8, ASMT, IGSF5, SPATA9, LRRC69, DDX60L, LRRC70, TSPAN6, DCN, RBMXL2, THEMIS, UGT3A1, SCN3A, HTR4,
PM20D1, ANGPTL3, CRYGS, OR4S2, OR10A3, HTR3B, OR5M3, CSGALNACT2, ZC3HAV1, SELENOI, COBLL1, SOSTDC1, PSKH2, OR5D16, GNAO1, CRB1, OR6C3, IL9, TFEC, OR52J3, MRPS35, SORBS3, XIRP2, ADAM28, SPINT4,
MYRFL, ENAM, COL4A2, OR6C2, MGAT4C, ELP4, KLHL15, CYSLTR1, OR2T12, OR13A1, TUBD1, ANKRD30B, SNX24, DMAC1, PTHLH, OR5D18, TMEM209, RNLS, RAP1B, TMED7-TICAM2, NECTIN3, KRT28, RGS21, OR52H1, CARD8,
KCTD4, CSTL1, MOCS2, FPR1, CPHXL, DGKB, ARHGEF18, TM4SF20, GNL3, TMPRSS11F, OR6N1, TMPRSS11B, CFI, OR6C65, TRPC6, CTSV, YAP1, SLCO1B3-SLCO1B7, SCPPPQ1, SUPT20HL1, PXDNL, AGAP4, PNKD, OR2J3, VEGFD,
SAMSN1, OR56B4, OR5P3, VN1R1, PRDM9, TMEM39B, OR6F1, ATP6V0D2, OR8J2, MOGAT1, SPRR1A, OR5J2, SCML4, NTMT2, KLRF1, TENT2, ETFRF1, DNAI7, SLC15A5, ZMPSTE24, ASB11, SPRYD4, ETNK1, CPNE2, OR10K1,
TRAPPC3L, OR6Y1, ABCB1, DTHD1, ZFHX4, MAPRE2, GRID2, NDNF, GJE1, CNTNAP2, GOLGA1, PEX7, CLEC17A, VPS72, DLX1, GSTA5, SULT1E1, IL15, OR5L2, TRPM8, GPA33, ASB14, GFRA1, SLCO1B3, CAPN7,
FAM240A, HLA-DQB2, OR8S1, ANKUB1, ZBBX, EIF4EBP2, CUBN, OCLN, UBN2, GPHRA, LYG2, GRWD1, ACSS3, TRIM6-TRIM34, DEFB107B, OR5I1, GYS2, ERMP1, DMAP1, OR5H6, CCNG1, IDO2, GZMH, LEKR1, RRH,
OR2M3, ALG13, CEACAM21, SLCO1B1, IQCJ, MYH15, ZNF585A, NR2F2, RNF20, PGAP4, SLC38A9, IFNG, OR10G7, GTPBP1, SLC26A3, CLEC3B, TMEM178A, MGA, SMR3A, KRT222, CLCA4, BCAS4, CD101, CLEC2D, OTOL1,
SERF1A, SERF1B, ADAD1, CD163L1, TRPS1, KLRC1, CFHR3, CXCL11, POU2F1, OSTN, MRNIP, DEFB130B, GALNTL6, EVI2B, LHX8, EMB, TSLIG3B, COPS3, MAB21L2, COL28A1, CDC42SE2, SUCO, CENPW, CXCL8, DPYD,
CORT, CABLES1, RXFP2, OR11H7, PCDHB12, MLPH, ALG10B, OPN3, MALRD1, FAM240B, MAGOHB, CHGA, OR1Q1, HINT3, KRTAP2-2, PFKM, IL36RN, TECTB, RNF133, NAPG, PSMC2, OR2J1, TRIM51G, CTAGE8, PLCL2,
LRRC19, WDR41, DCAF8L2, TMEM156, CTR9, KRTAP22-2, RSPH4A, STRIT1, RBMX, NNT, PCDHB11, SKA3, HSD17B2, TM9SF4, NEUROD1, KRTAP4-9, PRKCH, ZNF770, SHROOM3, OXSM, TYRO3, SEC11C, PCDHGA10, IL12RB2, SLC11A2,
TNPO1, CFC1, VDAC2, OR6C68, MYH8, C3AR1, SLC18A1, PTPN22, VWA2, POLR3B, DAPK1, APOH, CCDC7, KRTAP21-2, PLGLB1, SLITRK6, OR10G4, DEFB105A, DYNC2H1, LCOR, CEPT1, OR1A2, PPP1R9B, KLRK1, TMPRSS11A,
TMPRSS11E, LACTB2, ABCA9, ANO5, RADX, H2AC11, TAFA2, GPR65, SEMG1, TNMD, OR4M1, MRPL54, CRISP3, TNFSF15, CARD18, LDHB, IFT22, LIX1, DTX4, SLC9A9, SNU13, CFH, FBXO16, HLA-A, EPGN,
SPATA7, GAR1, RNASE12, CLK4, DEFB113, TRIM24, SULT1C4, NLRP11, CA13, OR4K15, GPR52, NYAP2, SERTAD4, TEK, MRPS30, ARL14EPL, VN1R5, HAO2, NBDY, DACT1, BMX, B3GNT5, TRIM48, GLRA2, GYPB,
CTNNB1, TMEM17, B3GLCT, OPRPN, COL5A2, OR5K3, TMPRSS4, OR9H1, SBDS, KRTAP19-4, OR5AS1, DIRAS3, ANXA10, ZNF728, SUCNR1, OR10Z1, DYDC2, PTPRC, SOCS4, SPRR2E, RTL8C, CDC14A, DTX3L, VWA5A, OR4D6,
CNKSR2, TFAP2B, NCK2, TMTC3, MIER3, UGT2A2, ARHGAP5, LYPLAL1, ZPBP, GPC6, NXNL2, FAM47B, LRRC31, HSFY1, ZBTB33, TMEM191B, OR5K4, CWC27, OTP, PLCL1, PROSER2, ABCA6, TCEAL4, NUDT15, EBAG9,
SPINK6, CCNB1IP1, FFAR2, ZNF280A, GPC3, CDCA4, IQCF5, OR5W2, LYG1, LIPH, AKR1E2, GKN2, ADPRH, MKRN2OS, PNLIP, NUP155, FUZ, LYZL1, PIAS2, LPA, TPH2, TSFM, SENP8, FABP4, HADHB,
RPL11, FZR1, MARS2, ANTXR2, PSKH1, CLDN34, AGFG2, WDR76, CACNG8, MFAP1, OR4F17, RRAGB, C6orf89, ZMAT4, FAM47E-STBD1, GOLGA8T, GOLGA8H, GOLGA8J, TAAR9, OR5L1, OR2AP1, ZNF536, ZNF124, FOXC2, ITGAV,
STARD3NL, OR14J1, LRRN3, MPV17L, FYCO1, TRIM22, FRMPD4, MSRB3, CR2, CD200R1L, VANGL2, CRYAB, TRPA1, L3MBTL1, ZNF519, SALL4, RASSF6, SRI, TBL1X, MTR, NKAPD1, SUGCT, ERCC1, POLR3F, DEFB110,
LUZP2, GUCY2D, CASP1, LYRM7, NEBL, CMKLR2, FKBP14, HLA-DMB, OR8J3, ACY1, PCDHGA7, HESX1, HDAC1, OR1B1, BPIFC, CENPF, MACC1, CDC73, HMSD, PGC, OPN5, AP5M1, MYPN, TMEM126A, SPRY1,
MYH1, EIF4H, BRD3OS, SFTA2, ADAMTS13, MC2R, KCNJ2, CRISP2, REXO2, IMPG1, DORIP1, PPIG, MUC15, GABRR2, EHF, GLYATL3, OR5T1, CLEC7A, PRKG1, PMEPA1, PLGLB2, A1CF, GABRG2, IL33, CTIF,
DHRS9, NMUR2, CLCN5, GIMD1, BRINP2, OR13D1, PCDHGB3, TTC39C, CUTC, ATP11C, TMPRSS11D, NEO1, TAS2R39, PTP4A1, CLDN14, PRXL2A, CFAP73, SSU72L5, OR2M2, RRM2, ABCB5, RNF125, NOX3, SPATA31E1, THADA,
PALMD, PCDHGB7, MPZL3, ACSM4, FLG2, BCAS2, IL34, EI24, SMTN, DSPP, SGCG, FAM216A, MRO, MAGED2, HECTD2, ASPN, FOLR2, OR4K1, OR10A7, BLK, GLYAT, TNKS, DCBLD1, TPBG, FGL1,
TRIM13, CCDC116, PCDHB15, FIGN, NUBP2, ATP12A, SIN3A, CASP10, NPIPB11, OOSP1, PBRM1, OR2D3, TOR1AIP1, IGSF23, ASDURF, SMIM30, CSNK2A2IP, INVS, ZNF681, LGALS9C, LSM6, JAK2, GLRX5, EFCAB3, GEMIN8,
OVCH2, SYK, WDCP, ITPRID1, PSMB1, HFE, PAGE5, EED, OR9Q2, ZNF670, ZFP69, ZNF292, SAYSD1, VLDLR, CMTR1, TM4SF4, UGT1A5, FCGR1A, BCAP29, BAZ1A, MRPL58, OR8B8, PI3, DCTN3, P2RY12,
SGMS2, LOC100996750, PCDHB13, IL31RA, PTPMT1, IL26, ERVV-1, SMIM19, RIPPLY2, DCTN6, OR10R2, PCDHGB4, USP30, KIAA0825, CEP41, RNASE3, MPP2, TMC1, BMP4, MYOM2, FCRL5, SNX7, DLAT, DRAM2, FDX1,
TMEM244, PCDHB3, ZEB2, OR8A1, ASB15, TIPARP, TAS2R7, ANGPT2, OR4N4, PRRG4, STXBP3, OR6K6, OR52E1, UFL1, TRPC7, SLF1, PPP4R3C, ZNF892, SCHIP1, SLC35F4, SLC25A38, ZIM3, PDHX, PRKDC, ZNF784,
ZNF789, EBLN2, CCDC54, OR2T10, OR8H1, OR51F1, UFM1, ZNF212, FUT9, ZNF737, CD83, SLC38A11, PCDHGA12, CNDP2, TDO2, FAM110A, SPATA6L, OR2B11, THSD1, OR1L4, SGK3, PBOV1, HNRNPA1L2, FETUB, OR6M1,
OSBPL9, OR5K2, PDCD2L, PPARG, RBBP6, CCDC81, OR8D1, SLAMF7, CTNNBL1, GCG, PROC, ANO3, PKD2L2, TMLHE, A4GNT, YPEL2, HAO1, PHF24, FLACC1, WASH8P, OR56B2, DSG4, OR4F15, OR2A7, LYRM9,
DRC8, TMEM252, EFCAB11, MTUS2, TLR10, TDP1, MMP1, SPAG6, IL18R1, GTPBP8, GLIS3, OR4C11, HAUS2, OR12D2, ATP1B3, LRRC57, ANKEF1, TXLNB, OR11H4, MBNL2, AASDHPPT, CSF1, RGMB, TMEM106A, PPP1R2C,
GOLGA8B, SERPINB3, CFAP126, RAB27B, INPP1, GLB1L3, CHRNA9, KDM2B, ZNF595, CCDC179, LMOD3, AAR2, IL20RB, ZNF621, DYNC2LI1, KLRB1, CMC4, CTLA4, PNN, DNAJB13, PLA2G4A, EXOSC3, GEMIN2, ANXA1, LANCL1,
HOXD11, EYA4, ZNF484, KRTAP4-8, PCDHGA11, SDC2, CYP4A22, ADCYAP1, OR51T1, MUC20, SPDYE11, OR52B4, KNSTRN, KRTAP4-11, DET1, CASP8, THAP5, PCDHA4, SNX21, PYDC2, VIM, ESM1, OR51B2, KRTAP22-1, NUP205,
ZFP2, PNPLA8, AP1AR, SPRR2A, TNNC2, CXCL10, MTRES1, SPDYE12, CDADC1, TRIM51, DPH2, HMBS, FANCG, NACA, PLEKHF2, TRAPPC8, IL13, ATAD1, SLC7A9, PRAMEF11, CTAGE15, ZNF546, ZBTB35, KCNK2, PCED1B,
MRPL47, SLC40A1, MGST1, TSACC, PIN4, LIMK1, CSTF3, SCAP, PRAMEF6, CHD7, MPZ, SPINK13, OR51L1, OR1L8, PRAMEF26, HAUS6, FANCD2, XKR9, LMO7, PPP1R10, NCF1, PCDHB4, ADAM32, SACK1B, UPK3B,
LDHA, GJA9, UTP20, FAR1, LRIT3, OR11A1, TLR1, TLR6, ARHGEF33, ZNF687, HTR3A, IMPG2, ZNF608, GPR32, DPY19L4, MRE11, GARS1, TVP23C-CDRT4, CADPS2, TSPAN13, GLIPR1L2, CHURC1-FNTB, RTTN, DLGAP5, KCTD6,
NUDT19, EHHADH, CYTIP, ZCCHC8, MAGT1, ANKAR, CARD6, VCX3B, MLANA, AZIN1, RMND1, OR8B12, NBPF4, CHRFAM7A, UGT3A2, DNAJB6, TMEM52B, HIGD1B, FGF7, RPL38, ZNF718, OR2J2, MRPL50, OR2A14, OOSP4A,
DCPH1, ZNF417, IGBP1, ATP6V0A4, MANEA, BPIFA1, KCNJ13, RERGL, MAVS, SETD1B, KRTAP4-4, ITIH2, TAS2R13, NXPE1, OR10C1, DTD1, DDIAS, OR5M1, DDAH1, RPE65, PHACTR1, PEX11G, P2RY13, MFSD11, BAG2,
FZD6, KRTAP9-7, SCN8A, FABP7, CRISP1, PCDHA1, PAK4, CDK7, MNAT1, LECT2, SMC6, VN1R2, CFAP299, IL18RAP, SLC38A3, ZC3H12D, OR2F1, PCDHGA6, ADAMDEC1, SERPINB11, ZNF3, ALPK3, OR6C74, FEZF1, ZNF676,
FAM47C, ARMCX5, OR5AK2, DCAF15, BRPF3, NRXN1, NMS, ROBO2, TRIM74, GPR22, C1GALT1C1, NOL6, RAB9B, OR6C76, RBM11, ZNF18, ZNF99, CCDC18, GPR82, SLC35A1, ATP6V1G2, SPATA21, SLC25A4, OR9G4, OTOR,
TRMT9B, TAFA4, PGCKA1, SNCAIP, RNF128, DDHD2, ANKFN1, RIC8B, EFCAB5, SPIRE2, MORC1, LMNB1, PAFAH1B1, CLPSL2, ZFP30, KRTAP4-2, HFM1, FAM110B, MSANTD3-TMEFF1, CRIPT, RGPD1, SPNS1, TGIF2LX, PTX3, MAGEB16,
PPP3R1, SUCLA2, GRXCR1, SPDYE18, BBS12, AMY2B, GLIPR1L1, VDAC3, CLDN10, IARS1, PYDC5, YJU2B, SMCP, PLD3, HSFY2, UCHL1, KIF20B, KLRC4, KDM3A, OR2AT4, TMEM106B, IL27, C8A, PSMG4, PSMD8,
OR3A3, DENR, KIF14, SMARCB1, CCDC83, RAC2, WASF3, TCF7L2, FTO, TINAGL1, ANKRD22, GLCCI1, MAP1LC3C, DMTF1, OR52D1, BRIX1, FCER1G, BPNT1, CDH15, POLR3G, TBC1D19, RAD51B, CT55, OR5T2, AS3MT,
AGO3, HLA-E, LACTB, TAS2R40, TRIM64C, AMPD1, SCIN, SNRNP70, FAM9B, IFNA8, HABP2, SWT1, ATP13A3, SACS, COG3, CFTR, SPDYE17, ZMYM4, TUBGCP5, OOSP4B, OR2K2, EXOSC10, CDPF1, TTC12, SNX31,
TARS2, NSUN7, GLT6D1, RPP14, ZNF66, KCNH7, ZNF486, PBDC1, PPP1R7, PPP2R3B, TMEM71, RPUSD3, MITD1, OR2W3, VAMP7, RUNDC3B, SERPINE3, SLC35G6, SCG2, ZNF90, RNF212B, MYH14, IDS, MRPL30, RDH8,
COL3A1, RBL2, PRRC2A, ST6GALNAC5, SPTAN1, HTD2, PALS2, FANCC, CHCHD2, SCO1, PCDHA10, UNCX, MS4A1, OR9I1, LPAR4, CLPSL1, MFN1, GNG11, PCGF6, METTL2B, NDUFA8, NBPF19, IFNAR1, NKAPL, APOOL,
CDKL4, SAMD9L, CDC42EP3, FAM204A, SMU1, OR13G1, DCD, GLRB, NFATC4, PCDHGA3, RPL4, ERMN, DEFB119, ACAD10, WFDC10A, AGBL5, HTN3, RNASEL, IQCB1, REPIN1, SPINK14, NUDCD1, NME9, DUSP12, KRT23,
ZNF664, UGT1A3, TMEM176B, COL4A6, COL4A5, TAS2R9, GPR87, MTFP1, TUT7, GOLGA8Q, GGA1, NAT9, RAPGEF3, CHMP6, OR7A5, CRNKL1, GFRAL, RBM27, APBB1IP, NPFFR2, UBQLNL, OR2T11, CNBD1, IFI16, ZBED3,
NUP133, AGPAT5, MMP10, SNX12, RNASE7, STEAP2, ERC2, CR1, RFTN2, TNFAIP3, DEFB106A, ARHGEF10L, NEU3, BCS1L, OR10A4, ABCC9, OR7C1, CSDE1, GHRHR, PABPC5, MON1B, RPS8, FMO3, TNFRSF11B, GRAMD2B,
MARCHF9, MIURF, SPATA31F1, SLC38A12, TMEM165, SMPD2, OR4A47, ASXL3, SPATA13, HLA-B, CHIC1, FANCL, BROX, C8B, ILDR2, BMPER, RMDN2, DENND1C, ALMS1, CDKN3, XRRA1, PCMT1, TDRD15, FATE1, ZNF2,
ATP6V0A1, NANS, GULP1, ZNF677, MANBAL, MAEL, SLITRK1, PPFIBP1, FSTL5, NFAT5, MED23, UQCRH, THEM4, TTC36, PPP1R12B, SERPINC1, POLM, FBN2, MPG, FAM216B, DDX27, GNAS, TPX2, ICOS, SEC24C,
ELK4, COX15, FGFR4, TMEM63B, CYLD, ARHGAP11B, CCZ1B, TBR1, CACNA1D, PDE7B, AMTN, SCARB1, SLC35G1, DHDH, OR51A7, IL22RA2, FAM24A, LCE1F, KLRC2, ENPP3, CFHR4, MBNL1, MS4A6E, CLTC, LIPK,
PCDHA5, S100G, KRTAP6-2, HIVEP2, NPIPB6, BEST3, MS4A3, ZNF705A, OR51M1, PAPOLG, MCM3AP, ABCC10, RBL1, SPCS2, HRNR, AK5, GPX8, SULT1B1, MIX23, SGF29, MINDY2, GALNT17, H4C7, OR5D3, FTCDNL1,
SRD5A3, FOXN3, INSL5, DBR1, POLN, APBB2, PIH1D2, ZNF708, FBXO38, PAG1, PRSS56, SLC24A4, OR10G3, RAVER2, ANKRD44, PLXNA4, CHD1L, HAUS3, CA1, HSD3B2, SLC16A9, PCDHB6, CD40LG, CD1E, DYRK1A,
LRRTM3, RBBP5, MTMR9, RB1CC1, IL38, SLC2A2, SEMA4B, SEPTIN14, RARS1, LRIF1, IFT88, FKBP1B, MGP, WDR11, FANCB, HOXA4, LRRK2, CAPZA2, PCDH10, CCL18, UTP14A, PROSER1, ARPP19, RPS6KB1, SCRN3,
MAP3K19, LAPTM4A, BTNL2, ARHGAP24, FLVCR1, TAF7, CYP2C19, TRPM3, TJAP1, OR10G9, ATXN7L3B, ANGPTL1, AMACR, LANCL2, OR4C45, ABRACL, TMEM167B, MRRF, TENM3, CACYBP, FBXL15, CLCN3, LMBRD1, CDK10, CEP97,
OR4C13, TMEM218, USP53, ADGB, ASB18, ZNF41, LMO1, CASP4, ZNF462, OR4C3, SOX4, TAS2R3, IFIT1, SUMO4, MYOT, KRTAP15-1, ARFIP1, DOK5, MOSPD2, GPR34, RTRAF, GET1, LINC02610, CIRSR, SIDT1,
KRTAP2-3, DMRTB1, MACROD2, SYT1, SERPINB8, KLHL10, ROS1, ALDH1B1, COX7A2L, CTSS, RPTN, ROCK2, SMIM18, PCDHA11, VWA8, SSR3, PAGE2, ARL2BP, HOOK3, PRAMEF12, ZMIZ2, CXCR2, OR9A2, MAT2B, RPGRIP1L,
TCEANC, PREX2, SUPT20H, NPAT, PCDHGB5, ALAS2, NEK4, APPL1, KRTAP21-3, HTR2A, KPNA2, ZKSCAN1, PUS3, NOP56, ARGFX, PSMA4, AGPAT4, TMPRSS15, CHP2, XPR1, MEST, SS18L2, ZNF396, JAM3, GALNT3,
MRGPRX3, ACADM, KRTAP13-4, G6PC2, RNASE2, BSPRY, SNTG1, LPGAT1, TAS2R16, TRIM42, TRDN, AOX1, DIMT1, PRODH, ZNF554, NDUFA9, CRY2, SDCBP, OR2W1, ARSF, SNX1, TUBB6, FKTN, GJA10, NME5,
ATG10, PRODH2, UGT1A4, AIG1, SEZ6, SLC26A2, ST13, LY86, IPO11, LRGUK, AKAP3, MEP1A, SLC22A10, GDA, OR4F6, NT5C3A, DNASE2B, KRTAP23-1, RABEPK, ZCCHC13, OR6K3, RARS2, TMEM41A, ORC3, UTS2,
POP5, CNGA3, MFSD1, SERPINA7, SLC48A1, USP43, TMPRSS3, OR2T8, OR2T6, BMP10, GORAB, STATH, BORCS7, CIAO2A, CCDC196, TMEM272, CENPVL1, H3C13, OR4N4C, FUBP3, TMC5, QPCT, OR5B2, MRPL15, PHLPP1,
KLF7, KRTAP19-3, OR7G2, ZKSCAN2, MYCN, DEFB127, OR5A2, MYO1B, TACC1, FFAR4, TRO, CSRP3, PLEKHG7, OR5P2, KBTBD11, RAB44, SLC25A16, TBX6, NPIPB8, LGSN, SHPRH, PCNX1, ITGA2, ITGAD, VPS13A,
ZNF830, RAB33B, IQCJ-SCHIP1, TTC23, IFT43, LRRC37A2, B4GALNT2, SCNN1B, ARL13A, TAAR2, SERPINI2, MAPKAPK2, MRPL19, ANKS4B, SEC14L3, PKIB, OR1E1, TMSB4Y, IL33R, SERINC1, HAVCR1, SPO11, ZNF623, UGT2B10, PLXNC1,
CST7, KRTAP20-4, KRTAP19-5, OLR1, MBOAT4, HYLS1, DYTN, ZNF672, TRIM23, DNAJC21, PCYT1B, TECRL, CYP4Z1, QSER1, MIPOL1, GALNT18, ANKRD1, NDUFAF5, PRC1, GALNT5, STK32C, RHOH, SMC4, ZNF480, SNAI2,
WAC, RNASE6, UBASH3B, SLC39A14, RASSF9, TTC8, CMTR2, LBX1, LARP7, SEC24A, NECAP1, ERMARD, OR4C15, OR1L1, STK4, SENP5, TRIM73, MTERF3, SIRT2, PGAP1, TNFSF11, LMO3, IFT172, NME4, DUSP14,
SLC25A48, PPP1R11, KRT26, IPCEF1, PKP2, PRPF39, MAGEB10, EQTN, FMNL1, OR11H1, OSBPL1A, NUSAP1, ZNF583, RAB43, GSPT2, LTBP1, RAB11A, DSG1, LRP12, PIK3C3, JAGN1, HOXC4, SIN3B, DEPDC4, KCNAB1,
DPP10, C1QTNF9, RASAL2, RBM46, HIF1AN, MUC3B, PCCB, LAMA4, OR11H12, CWC22, MYH2, ZNF524, DGLUCY, PLAAT3, H2AC25, TMEM268, PLPPR5, TOGARAM2, MPIG6B, DYNLT2, SSU72L3, H2BN1, PHOX2B, ZNF112, CHMP7,
CCDC175, PDK2, OR2T33, SPATA19, WIF1, NYX, LRAT, AEN, CSDC2, HOXA6, PLAC1, ARL9, TAAR6, CRISPLD1, SSB, DNPEP, TEKT3, PCDHGA1, PCDHGA4, PCDHGA5, KCTD20, OR5D14, POU1F1, PRAMEF10, NOX4,
STAMBPL1, ABT1, TNXB, CORO7-PAM16, MGME1, SMAD1, CNPY4, KRTAP19-8, KRTAP5-10, HVCN1, RPA4, PCDHGB2, ACBD7, DTWD2, TMEM150B, FAM174B, ZKSCAN3, TAF6, TAF2, OR4D10, OR4D11, KMO, ECM2, ANKRD36, ALOX15B,
GLTPD2, CHRM5, AKR1A1, DAZAP2, RCC1, C4BPB, GSTO1, LARP1B, OR5AC2, DNAJB1, KCTD3, AMPD2, ZNF93, CD37, ZNF483, IDNK, OSBPL10, ELMOD2, TSHR, ZNF160, HACD3, NDUFB5, ANKRD49, SLC10A7, SPAG1,
P4HTM, ZC4H2, RAD52, STK31, IFT80, MYO16, JCHAIN, RASSF3, SLC43A3, NPIPA5, CCDC38, MROH2B, LY6G6F, SLC26A11, FAM221A, ARHGEF10, SEPSECS, UFC1, TNIP3, GABRA2, MEF2B, IL17RD, NCF2, OR2B6, SCOC,
DIS3L, TSG101, PPP1R9A, YOD1, PPARD, RFK, BTN3A2, OR6C70, DEFB103A, AGTR2, TMEM144, PIGL, GMEB2, MICAL1, ACOT1, PCDHA3, LCA5, CCR6, PIK3CG, SP140, UBLCP1, DTX2, SEMA3A, OR2L8, NPIPB7,
RFXANK, SLC22A8, HADH, CCDC66, MRPS33, F8, VSIG1, MYL10, TRIM39, COMMD4, DPP6, PLEKHA2, RIPK4, GBP2, CEP162, CD2AP, SLC7A13, EIF2S3B, CRYBG1, CYRIA, REXO5, TCIM, PLAAT1, PLAAT2, BORCS8-MEF2B,
GARIN1A, IHO1, H2AC7, OR52P1, NPIPB12, NICOL1, TMT1A, MBD3L2B, SSU72L2, SPMAP1, CT47C1, KRABD5, AGXT, IFI35, ZNF674, BDNF, TDRKH, WASF2, PRPS1L1, TRIML2, SFRP4, PCDH18, NEDD1, ABCG1, SULF1,
ACTR10, FZD2, ANKRD33, UBR1, PHF5A, PPP2R3C, ARRDC3, KRTAP21-1, OR2A42, COQ10B, ENPP4, AKAP1, CETN3, NAMPT, KIT, OR8D2, GZMK, C1QTNF2, NTPCR, OTOA, CIMIP7, HEMK2, GSDMB, INSL4, PHF3,
ZC3HC1, CDY1, TCP11X2, SMAD5, CAV1, SMNDC1, EXOSC2, CCDC28A, SZT2, PRCP, DEFB126, PPIP5K2, MED8, SRPRB, ZNF518A, TCHHL1, SLC16A7, CCDC141, OR2B2, DDX42, ADO, RHOF, CDY2A, ACR, PTPRM,
GIN1, TLR8, APOBEC1, PLCB1, PCBP2, BPHL, SLC35A3, PELI2, IQCF1, FLAD1, COQ8B, ITGA4, KRTAP1-4, DHRS13, OSBP2, MAPK4, CNOT12, CXCR5, APPL2, TBK1, ERP29, ZC3H11B, IL23R, ABCA5, SLC39A12,
ZNF17, TXLNA, ARHGAP18, KYAT1, OR14L1, KDM1A, PSMB6, SPATA18, ALDH3A2, MOB4, SPAST, IDI2, WWP2, CTSK, MAT1A, FGB, MAPKAPK5, CWH43, TTC14, SH3GLB1, LAIR1, COPS7A, HHAT, PTPRZ1, CPM,
ZNF816-ZNF321P, SFI1, ZMYND11, DEFB116, OR10W1, OR56B1, OR11G2, PARP15, DNAJB4, LRRC39, PSMA8, FAF1, RIOK1, KRTAP9-8, KRTAP9-4, OTX2, CD36, TMEM184C, CCDC82, CENPI, SLC10A2, ITPRIPL1, SUMF1, STK35, UTP6,
C1D, LEMD3, RAB2B, TRAF3IP2, TGFBR2, B3GALT1, PIBF1, SLC16A4, LRCH3, PEX19, TMEM100, MATR3, PDZD2, MED7, OR10A2, MRPL57, ZNF816, PZP, BTLA, PDIA3, TMEM176A, BTN1A1, MAP9, USP25, CLEC12A,
GRHL2, MYO7B, IFNA1, AKAP9, SLC22A14, ARHGDIB, VPS45, FAM43B, GLYCTK, MRPL1, TRHDE, TVP23B, TOP3B, IL2, MSH5, NPIPB3, NPIPB4, UBTFL1, TUBA4A, AKNA, STX11, SPRY3, NTS, STAT2, PLPP6,
SQOR, CRACD, PATJ, FYB1, RUBCNL, GASK1B, TMEM35A, TEX46, SMIM35, SPICP3, UPK1B, OR1S1, TRIML1, EPB41L1, PLAC8L1, GRID2IP, GPR149, MMAB, SREK1, HNRNPA3, CHST12, RRM1, ITGB5, SAMD9, PCDHA13,
PLA1A, RMDN1, CNGB3, CAPZA1, CUZD1, RPS23, TRIM50, HSD17B3, CLEC4G, MTIF2, RB1, KLHL7, EFCAB9, SYNM, ODAM, MIA3, SPATS2L, ACSM5, FZD9, LPAR6, PLOD1, UBB, VCAM1, TFAM, APOL6,
BNIP3L, EIF3CL, GPRC5C, GNB2, KRTAP9-3, GPR171, NLRP5, MAP4K4, WFDC13, EFR3A, CYP4B1, DZIP3, ST8SIA5, ZNF766, UGCG, GAP43, PTCHD4, RASSF8, PLEKHM2, RNF6, MLNR, PKN1, TDRD3, PLSCR4, HAS2,
UNC45A, MFAP5, ASB12, XCL2, ZNF43, DDR1, LARS2, SPICE1, THRAP3, MCM4, SGPP2, LIX1L, TGIF2LY, PCDHB7, CPNE3, PRMT1, MTDH, NPM1, USP20, CUL4B, ZACN, GTF2IRD2B, PSMA6, SRR, PLAUR,
MECP2, COL10A1, LRFN3, GAPVD1, TNFSF13B, TRIM60, AXDND1, UGT2A3, OR51B6, PRKCI, SETDB2, RSPH14, CABYR, SAA4, GDF5, CLVS1, USP40, LMNTD1, FKBP6, NFIA, MACROH2A2, SMIM40, H2BC5, PLAAT4, TLCD3B,
NOPCHAP1, POU2AF2, ZNG1B, PRRT1B, CIMIP4, PPIAL4E, DISP1, KRTAP8-1, SCTR, MUC21, WDR54, PIGA, REG3A, CAPN13, PA2G4, RUNX1, SCYGR2, TRHR, PSMB2, ERVV-2, OSTM1, MORN4, CFDP1, TAAR1, BPY2C,
OR4A16, TM7SF3, ACSF3, WFIKKN2, NDUFA12, ACSM3, TRIM21, SPECC1, ABCA12, NR2E1, USP34, LYZL4, TGM3, KLRC4-KLRK1, GNB5, FOXG1, SGCA, KANSL3, SLC44A1, C1GALT1C1L, TRIM39-RPP21, DPPA3, TBC1D8B, ZNF354C, NXT2,
PAPPA2, ATP1B2, ZNF713, CHGB, OR2AG1, OR2T27, CNTNAP5, CD274, MEI4, FER1L5, MBNL3, CDK8, CDSN, MOV10L1, PCDHGC3, TUBGCP4, MARCHF7, H1-4, GARIN2, ZSCAN5C, ARB2A, GCNT1, CHMP4B, LAMB1, INSL3,
KLHL14, CTSO, FXR1, BASP1, HERC6, COPS5, DRD3, GRB14, HSD17B11, HEATR5B, EBLN1, CCM2, CASS4, DUS4L, GXYLT2, CHAF1A, GPATCH11, ANGPTL5, DDX52, CENPQ, LDHC, B3GNT6, CRYGC, CPSF4, FRRS1,
ZBED11, ADH1A, BCL7A, ERVK3-1, ADCK1, CST9L, LCLAT1, DNAJC5G, DNAJC9, FAM170A, CDC6, ANXA13, CCDC91, C1QTNF7, CREB3L1, ADPRM, FRK, HTR3C, BAALC, FAM228A, MIOS, FKBP9, MMUT, KAT14, INSYN2B

Gene set: EMX2
empty spiracles homeobox 2. This gene encodes a homeobox-containing transcription factor that is the homolog to the 'empty spiracles' gene in Drosophila. Research on this gene in humans has focused on its expression in three tissues: dorsal telencephalon, olfactory neuroepithelium, and urogenetial system. It is expressed in the dorsal telencephalon during development in a low rostral-lateral to high caudal-medial gradient and is proposed to pattern the neocortex into defined functional areas. It is also expressed in embryonic and adult olfactory neuroepithelia where it complexes with eukaryotic translation initiation factor 4E (eIF4E) and possibly regulates mRNA transport or translation. In the developing urogenital system, it is expressed in epithelial tissues and is negatively regulated by HOXA10. Alternative splicing results in multiple transcript variants encoding distinct proteins.[provided by RefSeq, Sep 2009] (NCBI Entrez Gene Database, 2018)
Link: https://ncbi.nlm.nih.gov/gene/2018
